negative regulation of core promoter binding (GO:1904797)
Homo sapiens, miEAA, GO Annotations indirect mature

microRNAs (7):
hsa-miR-183-5p, hsa-miR-935, hsa-miR-655-3p, hsa-miR-155-5p, hsa-miR-562, hsa-miR-5000-5p, hsa-miR-374c-5p
